Phenotype: mesangiolysis
Species: Mus musculus
Database: Mouse Genome Informatics, Mammalian Phenotype annotations of single-gene genotypes
Description: an injurious glomerular process that affects primarily the mesangium, starting with loosening and detachment of its matrix and progressing to dissolution/attenuation with degeneration of mesangial cells; mesangial cells may show only edema and vacuolization, or may undergo severe degeneration and necrosis
Identifier: MP:0011430
Synonyms: dissolution of the mesangial matrix; mesangial cell degeneration
Parent terms: is a abnormal glomerular mesangium morphology

Genes whose perturbation gives this phenotype (11):
- Itga1 (integrin alpha 1): Itga1<tm1Gdnr>/Itga1<tm1Gdnr> PMID:15277235
- Crim1 (cysteine rich transmembrane BMP regulator 1): Crim1<Gt(KST264)Byg>/Crim1<Gt(KST264)Byg> PMID:17460146
- Bcl2 (B cell leukemia/lymphoma 2): Bcl2<tm1Dlo>/Bcl2<tm1Dlo> PMID:9794553
- Clec2h (C-type lectin domain family 2, member h): Clec2h<tm1.1Apma>/Clec2h<tm1.1Apma> PMID:35318366
- urehr1: urehr1/urehr1 PMID:17264314
- Lep (leptin): Lep<ob>/Lep<ob> PMID:20634301
- Apoe (apolipoprotein E): Apoe<tm1Unc>/Apoe<tm1Unc> PMID:12177238
- Kirrel1 (kirre like nephrin family adhesion molecule 1): Kirrel1<Gt(VICTR20)20Lex>/Kirrel1<Gt(VICTR20)20Lex> PMID:11416156
- Nphs2 (nephrosis 2, podocin): Nphs2<tm1Antc>/Nphs2<tm1Antc> PMID:14701729; Nphs2<tm2.1Antc>/Nphs2<tm2.1Antc> PMID:18288100
- Wt1 (WT1 transcription factor): Wt1<tm1.1Lahe>/Wt1<+> PMID:19797313
- Nos3 (nitric oxide synthase 3, endothelial cell): Nos3<tm1Unc>/Nos3<tm1Unc> PMID:19036847
